# hsa-miR-4481

Organism: Homo sapiens
Source: Harmonizome dataset TargetScan Predicted Nonconserved microRNA Targets
Set type: microRNA
Association: target gene-microRNA associations predicted using nonconserved miRNA seed sequences
Measurement: association by computational motif search

Genes (429):
OTULIN, SLC12A6, BAZ2A, FBXL7, IL31RA, NOXRED1, PPP1R15B, FPR1, GEMIN2, DENND10, MLLT10, ST8SIA6, FZD3, DHRS3, DHX34, KCNQ5, ETV3, MMP25, APOBEC3H, KRT76, ZNF407, APOM, COL6A1, BTK, ITIH4,
TBR1, NUTM2D, UBE2Q1, DNAAF3, CHD6, FNDC7, SENP3, RNF224, LYNX1, CNDP2, SPEN, ARL13B, LETM2, CXCL9, TSHR, SGIP1, LRRC46, TXK, GPR82, CACNA1G, ADRB3, SBSPON, FAM185A, ST6GALNAC3, SERPINB8,
SNX22, PDK3, IRX6, ZC3H11A, RUFY4, GHDC, GYPE, NXF5, RNF39, RBP1, NTNG1, GRIP2, C10orf71, EMP2, NLRP5, KLHL26, CLCN6, VWA5B1, SLC6A7, RGS5, DNAJC5G, TMPPE, XPC, KCNAB2, FANCA,
FOXN1, NR2E3, LONRF2, GID8, PSMG3, MEGF11, TRPV4, LZIC, ZC4H2, FGF11, RPA1, ZNF532, DAZAP2, PMP2, PTGDS, ACAN, TCF21, NXF2, PATZ1, RNF213, PLEKHG3, ZER1, PITPNM2, WSCD2, CASP14,
SYT12, KALRN, TCL1B, KCNMB1, ZNF648, ZNF561, KANSL2, RNASEH2C, DTNA, MRPL35, FBLN1, CORO1B, SPATA20, POLR3D, NXF2B, CD28, SLC25A36, SLC13A3, FAHD2A, FAHD2B, LAMB3, TCL1A, LYPD1, ZFP30, DRC8,
XRCC3, SMG1, KCNQ4, SLC6A17, ATP9B, SLU7, BICRAL, GLP1R, PKHD1L1, VWA5B2, ADGRG3, OTOP2, SNCA, GATAD2B, TM7SF2, ABCC12, MTMR3, HCFC1, RAB2B, CSF3, SHANK3, DMAC2, DYNLRB1, GNG13, UBE2Z,
MVB12A, TNFRSF12A, EXOSC5, SLC16A2, SLC39A9, KDM4B, CHD2, MOB3C, NATD1, F13A1, EP300, MICU3, VIPR1, UBE2M, ZNF562, PDPN, KLF3, TOR1A, SHISA3, KPRP, MAN1C1, DIABLO, EZR, GIGYF2, MRTFA,
RAB3IL1, KANK2, MICAL3, FAM241A, GRIA3, POLA2, PLCD3, ZMYND8, MARCHF9, INSC, CDH5, SPTBN4, PIRT, KATNIP, ZC3H10, ASPH, FGFR1, HSD17B2, PKLR, VEGFA, KIAA0319, TMEM105, TPM4, KEAP1, GAPT,
LRIT3, DPP9-AS1, PTPN9, TLX1, NINJ1, ZC3H4, HOXD11, TMEM201, RAB3A, MYO7B, ZNF581, CLDN19, CASKIN2, GOSR2, MRPS18A, USB1, ICOSLG, FBXO22, CSDC2, RNF185, PEX14, COL23A1, MSR1, MIDN, ARFIP2,
PTPRU, GAREM1, EIF5A, ST3GAL3, PTGIS, PHAX, RNF141, BTBD7, ANHX, S100A16, PSD2, AK2, MAF1, CDCA4, KIAA0040, ZMIZ2, SMYD1, HTR3D, BRD4, TNFSF12, PPP5C, ZNF862, HSPG2, HMGCS2, HR,
NXN, SNAI3, LRRC75A, ACHE, SAP30BP, MXD4, BIN3, CREB3L1, EEIG1, TEKT4P2, EIF5AL1, TSHZ2, UBE2G1, RUVBL1, MAP1S, MYO1C, HPSE2, F7, STIM1, PNKD, SOD3, SMC1B, CYTL1, MUM1, PEA15,
MED22, PPP2R2D, SBF1, STARD5, TGM2, CAPN1, PHYHIP, NACC1, LYRM4, MLKL, PLIN1, SOX1, RPS6KL1, TLE5, ZKSCAN8P1, PLA2G2F, AIF1L, KATNAL2, NUDC, PRKRIP1, RAB11A, CIRBP, CDC20B, DEPDC1, FBXL18,
TCHHL1, ADPGK, POU4F1, APOA2, GPX5, PADI4, DPP6, ABHD12, NOL4, ATP6V1D, LTBP1, GTF3C2, LSM12, ATAT1, ST20-MTHFS, CLDN10, MTHFS, ADH1B, HYAL3, FAM199X, NUTF2, WARS1, MIOX, C2CD2L, KRT82,
PNPLA5, NLRP8, GPA33, TINAGL1, EPHA10, UNC5D, ARHGEF11, AHRR, LRRTM2, SLC2A10, TUBB1, HAUS5, C1orf116, GOLGA8A, LEF1, FBXO17, GOLGA8B, TMED7-TICAM2, OTUD3, TIMP1, PLCB2, CAPN5, CARM1, ZNF629, ABCF1,
ARHGAP30, LRIT1, ANKRD50, ABCB8, AQP1, CYP1B1, TICAM2, TMEM156, TTC9, UBTD2, PCYT2, ZNF142, ALOXE3, PSKH1, SOX10, NSD2, EEF1A1, CRTC3, PSG8, CYP19A1, CD44, MPV17, PAX4, LYSMD1, RBP2,
SLC29A2, CNOT4, SAE1, HDGF, KRT2, KLK3, DISC1, VPS53, DSC1, DIDO1, PSG1, KANK3, GNE, PATE1, BMPR1A, PSG7, EPN2, ATP1A2, SLC44A5, PLAT, DBX2, MAP3K13, CNP, SKAP1, SEMA4D,
RAB39B, GAL3ST3, ACAP3, GALNT2, TRPM7, CXCL12, TMEM176B, TANGO2, CRACR2B, SCN2B, RASAL2, PSG4, ESS2, ZNF506, NAPEPLD, ACOT11, PNPLA4, YY1AP1, TEDDM1, CYP17A1, CCDC25, PCDH10, GANAB, HSPA12A, TTC3,
ADAM11, CMTR1, CNGA2, FAM124A

Link: http://www.targetscan.org/cgi-bin/targetscan/vert_70/targetscan.cgi?mirg=hsa-miR-4481
